Organism: Saccharomyces cerevisiae S288C
Source: Alliance of Genome Resources disease annotations
Evidence codes: IEA electronic annotation

Associated genes (1):
- STE6 (ATP-binding cassette a-factor transporter STE6): marker via orthology, IEA based on ABCB1 (Hsa)

Disease: nasal type extranodal NK/T-cell lymphoma
A mature T-cell and NK-cell lymphoma that is characterized by an often angiocentric and angiodestructive cellular infiltrate composed of EBV positive NK/T cells.
Identifier: DOID:0080797
Synonyms: extranodal NK-T-cell lymphoma; Extranodal NK T Cell Lymphoma, Nasal; Extranodal NK T Cell Lymphoma, Nasal and Nasal Type; Extranodal NK-T-Cell Lymphomas
Parent terms: is a mature T-cell and NK-cell lymphoma; is a T-cell non-Hodgkin lymphoma; is a nasal cavity cancer
